# TG(24:1(15Z)/18:2(9Z,12Z)/20:2n6)

Organism: Homo sapiens
Source: Harmonizome dataset HMDB Metabolites of Enzymes
Set type: metabolite
Association: protein-metabolite associations by manual literature curation
Measurement: association by literature curation

Genes (34):
- APOA4 (apolipoprotein A4)
- APOE (apolipoprotein E)
- CPT2 (carnitine palmitoyltransferase 2)
- APOC3 (apolipoprotein C3)
- P4HB (prolyl 4-hydroxylase subunit beta)
- CPT1B (carnitine palmitoyltransferase 1B)
- PNPLA3 (patatin like domain 3, 1-acylglycerol-3-phosphate O-acyltransferase)
- CPT1A (carnitine palmitoyltransferase 1A)
- MOGAT3 (monoacylglycerol O-acyltransferase 3)
- PNPLA4 (patatin like domain 4, phospholipase and triacylglycerol lipase)
- MOGAT2 (monoacylglycerol O-acyltransferase 2)
- CEL (carboxyl ester lipase)
- CETP (cholesteryl ester transfer protein)
- LIPG (lipase G, endothelial type)
- MGLL (monoglyceride lipase)
- CD36 (CD36 molecule (CD36 blood group))
- DGAT2 (diacylglycerol O-acyltransferase 2)
- PNLIP (pancreatic lipase)
- LPL (lipoprotein lipase)
- PNLIPRP2 (pancreatic lipase related protein 2 (gene/pseudogene))
- DGAT1 (diacylglycerol O-acyltransferase 1)
- PLB1 (phospholipase B1)
- MTTP (microsomal triglyceride transfer protein)
- LIPE (lipase E, hormone sensitive type)
- PNLIPRP1 (pancreatic lipase related protein 1)
- LIPA (lipase A, lysosomal acid type)
- LIPC (lipase C, hepatic type)
- SLC27A1 (solute carrier family 27 member 1)
- LIPF (lipase F, gastric type)
- APOB (apolipoprotein B)
- APOA5 (apolipoprotein A5)
- MOGAT1 (monoacylglycerol O-acyltransferase 1)
- APOA1 (apolipoprotein A1)
- CES1 (carboxylesterase 1)

Link: http://www.hmdb.ca/metabolites/HMDB52160
